CCNI
Homo sapiens, Harmonizome dataset MSigDB Cancer Gene Co-expression Modules

cyclin I. The protein encoded by this gene belongs to the highly conserved cyclin family, whose members are characterized by a dramatic periodicity in protein abundance through the cell cycle. Cyclins function as regulators of CDK kinases. Different cyclins exhibit distinct expression and degradation patterns which contribute to the temporal coordination of each mitotic event. This cyclin shows the highest similarity with cyclin G. The transcript of this gene was found to be expressed constantly during cell cycle progression. The function of this cyclin has not yet been determined. [provided by RefSeq, Jul 2008] (NCBI Entrez Gene Database, 10983)

Link: http://www.broadinstitute.org/gsea/msigdb/cards/MORF_CCNI
Set type: co-expressed gene
Association: gene-gene associations by co-expression of genes across collections of microarray samples
Measurement: gene expression by microarray or RNA-seq

Genes (88):
ACP1 ANAPC5 ANP32B ARPC3 ATF4 ATP5F1A BAZ2A BRD2 BTF3 CBX3 CCNI CHD4 DAZAP2 DDOST DDX49 DPF2 EEF1G EEF2 EIF3D EIF3E EIF3F EIF3H EIF4A1 EIF4A2 EIF4B
EIF4G2 ERP29 FAM168B FAU GABARAP GNAS GNB1 GNB2 HDAC1 HDGF HINT1 HNRNPA1 HNRNPC HNRNPD HNRNPK HNRNPUL1 JTB KHDRBS1 LSM14A MACROH2A1 MRPL9 NACA NAP1L1 NONO NPM1
PCBP2 PRPF8 PTP4A2 RAB8A RACK1 RHOA RNPS1 RO60 RPL10A RPL14 RPL18 RPL21 RPL22 RPL24 RPL30 RPL5 RPL7 RPLP2 RPS12 RPS27A RPS6 RSL1D1 SF3A1 SLC25A3 SNX3
SRP14 SRRM1 SRSF2 SRSF9 SUMO2 TAX1BP1 TMEM123 U2AF1 UCP2 USP22 WDR1 YBX1 YWHAZ
